microRNA set: terpene metabolic process (GO:0042214)
Species: Rattus norvegicus
Database: miEAA, GO Annotations indirect mature

microRNAs (1):
- rno-let-7d-5p
